# regulation of ceramide biosynthetic process (GO:2000303)

Organism: Homo sapiens
Source: miEAA, GO Annotations indirect mature

microRNAs (155):
hsa-miR-106a-5p, hsa-miR-106b-5p, hsa-miR-1277-5p, hsa-miR-1279, hsa-miR-129-5p, hsa-miR-1295b-3p, hsa-miR-1295b-5p, hsa-miR-1305, hsa-miR-130a-3p, hsa-miR-130b-3p, hsa-miR-143-3p, hsa-miR-1468-3p, hsa-miR-154-3p, hsa-miR-15a-5p, hsa-miR-15b-5p, hsa-miR-16-5p, hsa-miR-17-5p, hsa-miR-181a-5p, hsa-miR-181b-5p, hsa-miR-181c-5p, hsa-miR-181d-5p, hsa-miR-190a-3p, hsa-miR-1912-3p, hsa-miR-195-5p, hsa-miR-197-3p,
hsa-miR-1976, hsa-miR-19a-3p, hsa-miR-19b-3p, hsa-miR-205-3p, hsa-miR-20a-5p, hsa-miR-20b-5p, hsa-miR-2114-3p, hsa-miR-221-5p, hsa-miR-26a-1-3p, hsa-miR-26a-5p, hsa-miR-26b-5p, hsa-miR-301a-3p, hsa-miR-301b-3p, hsa-miR-302a-3p, hsa-miR-302b-3p, hsa-miR-302c-3p, hsa-miR-302d-3p, hsa-miR-302e, hsa-miR-32-5p, hsa-miR-335-5p, hsa-miR-33a-5p, hsa-miR-3609, hsa-miR-3666, hsa-miR-369-3p, hsa-miR-372-3p,
hsa-miR-373-3p, hsa-miR-374a-5p, hsa-miR-374b-5p, hsa-miR-376a-3p, hsa-miR-376b-3p, hsa-miR-377-5p, hsa-miR-3924, hsa-miR-3973, hsa-miR-410-3p, hsa-miR-4263, hsa-miR-4268, hsa-miR-4295, hsa-miR-4448, hsa-miR-454-3p, hsa-miR-4722-3p, hsa-miR-4731-5p, hsa-miR-4755-3p, hsa-miR-4764-3p, hsa-miR-4770, hsa-miR-4796-3p, hsa-miR-4796-5p, hsa-miR-484, hsa-miR-486-3p, hsa-miR-487a-3p, hsa-miR-495-3p,
hsa-miR-5009-3p, hsa-miR-500b-3p, hsa-miR-5011-5p, hsa-miR-5089-5p, hsa-miR-512-3p, hsa-miR-5193, hsa-miR-519a-3p, hsa-miR-519b-3p, hsa-miR-519c-3p, hsa-miR-519d-3p, hsa-miR-520a-3p, hsa-miR-520b-3p, hsa-miR-520c-3p, hsa-miR-520d-3p, hsa-miR-520e-3p, hsa-miR-520g-3p, hsa-miR-520h, hsa-miR-526b-3p, hsa-miR-548a-5p, hsa-miR-548ab, hsa-miR-548ad-5p, hsa-miR-548ae-5p, hsa-miR-548ah-5p, hsa-miR-548aj-5p, hsa-miR-548ak,
hsa-miR-548am-5p, hsa-miR-548ap-5p, hsa-miR-548aq-5p, hsa-miR-548ar-5p, hsa-miR-548as-5p, hsa-miR-548au-5p, hsa-miR-548av-5p, hsa-miR-548aw, hsa-miR-548ay-5p, hsa-miR-548b-5p, hsa-miR-548bb-5p, hsa-miR-548c-5p, hsa-miR-548d-5p, hsa-miR-548f-5p, hsa-miR-548g-5p, hsa-miR-548h-5p, hsa-miR-548i, hsa-miR-548j-5p, hsa-miR-548k, hsa-miR-548l, hsa-miR-548o-5p, hsa-miR-548w, hsa-miR-548x-5p, hsa-miR-548y, hsa-miR-5589-5p,
hsa-miR-559, hsa-miR-5684, hsa-miR-5688, hsa-miR-5692b, hsa-miR-5692c, hsa-miR-576-3p, hsa-miR-576-5p, hsa-miR-603, hsa-miR-6086, hsa-miR-6088, hsa-miR-615-3p, hsa-miR-619-5p, hsa-miR-6506-5p, hsa-miR-654-3p, hsa-miR-655-5p, hsa-miR-660-3p, hsa-miR-6727-3p, hsa-miR-6747-3p, hsa-miR-6772-3p, hsa-miR-6791-3p, hsa-miR-6802-3p, hsa-miR-6829-3p, hsa-miR-6832-5p, hsa-miR-6856-3p, hsa-miR-7-1-3p,
hsa-miR-7-2-3p, hsa-miR-8054, hsa-miR-8073, hsa-miR-888-5p, hsa-miR-93-5p
